Organism: Mus musculus
Source: TFLink, small- and large-scale evidence (part 2 of 2)

Targets, continued:
Mrps2, Mrps21, Mrps23, Mrps24, Mrps25, Mrps27, Mrps31, Mrps34, Mrps35, Mrps5, Mrps6, Mrps7, Mrps9, Mrrf, Mrs2, Mrtfa, Mrtfb, Mrto4, Msantd2, Msantd3, Msh3, Msh5, Msi2, Msl1, Msl2,
Msn, Msto1, Msx1, Mta1, Mta2, Mta3, Mtarc2, Mtbp, Mtch1, Mtcl1, Mtdh, Mterf3, Mterf4, Mtf1, Mtf2, Mtfr1, Mtfr1l, Mtfr2, Mtg1, Mtg2, Mthfr, Mthfs, Mthfsd, Mtif2, Mtif3,
Mtmr1, Mtmr10, Mtmr12, Mtmr14, Mtmr2, Mtmr4, Mtmr9, Mtnap1, Mtor, Mtr, Mtrex, Mtrf1l, Mtrr, Mtss1, Mtss2, Mttp, Mturn, Mtus1, Mtx1, Mul1, Mus81, Mvb12b, Mvk, Mxd3, Mxd4,
Mxi1, Mybl2, Myc, Mycbp, Mycbp2, Myd88, Mydgf, Myef2, Myg1, Myh10, Myl12a, Myl12b, Myl4, Mynn, Myo18a, Myo19, Myo1b, Myo1c, Myo1d, Myo5a, Myo6, Mysm1, N4bp1, N4bp2, N4bp2l1,
N4bp2l2, N4bp3, Naa10, Naa12, Naa15, Naa20, Naa30, Naa35, Naa38, Naa40, Naa60, Naaa, Nab1, Nab2, Nabp1, Nabp2, Nacc1, Nacc2, Nadk, Nadk2, Nagk, Nagpa, Nans, Nap1l4, Napa,
Napepld, Narf, Nat10, Natd1, Nav2, Naxd, Nbdy, Nbea, Nbeal1, Nbl1, Nbr1, Ncapd2, Ncapg, Ncaph, Ncaph2, Ncbp1, Ncbp2, Ncbp2as2, Ncbp3, Ncdn, Nceh1, Nck1, Nckap1, Nckap5l, Nckipsd,
Ncln, Ncoa2, Ncoa4, Ncoa6, Ncoa7, Ncs1, Ncstn, Ndc1, Ndc80, Nde1, Ndel1, Ndfip1, Ndfip2, Ndor1, Ndrg3, Ndufa1, Ndufa10, Ndufa11, Ndufa12, Ndufa6, Ndufa7, Ndufa9, Ndufab1, Ndufaf1, Ndufaf4,
Ndufaf6, Ndufaf7, Ndufaf8, Ndufb2, Ndufb3, Ndufb5, Ndufb7, Ndufb8, Ndufb9, Ndufc1, Ndufs1, Ndufs2, Ndufs5, Ndufs6, Ndufs7, Ndufs8, Ndufv1, Ndufv2, Ndufv3, Necap1, Nectin1, Nectin3, Nedd4, Nedd8, Neil3,
Nek1, Nek11, Nek2, Nek3, Nek4, Nek6, Nek7, Nek9, Nelfa, Nelfb, Nelfcd, Nelfe, Nemp1, Nemp2, Net1, Neu1, Neurl1b, Neurl4, Nf1, Nf2, Nfat5, Nfatc2, Nfe2l1, Nfia, Nfib,
Nfic, Nfil3, Nfix, Nfkb1, Nfkbib, Nfkbil1, Nfkbiz, Nfrkb, Nfs1, Nfu1, Nfxl1, Nfya, Nfyb, Nfyc, Nhej1, Nhlrc3, Nhs, Nif3l1, Nifk, Nin, Ninj1, Ninl, Nip7, Nipa2, Nipal1,
Nipbl, Nipsnap1, Nipsnap2, Nipsnap3b, Nit1, Nkain1, Nkapd1, Nkd2, Nkiras1, Nkiras2, Nkrf, Nktr, Nkx2-1, Nkx2-2, Nle1, Nlgn1, Nlgn2, Nlk, Nln, Nmbr, Nmd3, Nme2, Nme6, Nme7, Nmi,
Nmnat1, Nmnat3, Nmrk1, Nmt1, Nnt, Noa1, Nob1, Noc4l, Nod1, Nol10, Nol12, Nol4, Nol6, Nol8, Nono, Nop14, Nop53, Nop56, Nop58, Nop9, Notch3, Notum, Noxo1, Npc1, Npcd,
Npdc1, Npepl1, Npepps, Nphp1, Nploc4, Npr2, Nprl3, Nptxr, Npw, Nqo2, Nr1h2, Nr1h3, Nr1h4, Nr2c1, Nr2c2, Nr2f1, Nr2f2, Nr2f6, Nr3c2, Nr4a2, Nr6a1, Nras, Nrbf2, Nrbp1, Nrep,
Nrf1, Nrg4, Nrip1, Nrm, Nrp2, Nsa2, Nsd2, Nsd3, Nsf, Nsfl1c, Nsmaf, Nsmce1, Nsmce2, Nsmf, Nsun2, Nsun3, Nsun4, Nsun5, Nsun6, Nt5c, Nt5c2, Nt5c3, Nt5dc1, Nt5e, Nt5m,
Ntaq1, Ntn3, Ntpcr, Nuak1, Nub1, Nubp1, Nubp2, Nucb2, Nucks1, Nucleolin, Nudcd1, Nudcd2, Nudt1, Nudt12, Nudt14, Nudt19, Nudt2, Nudt21, Nudt3, Nudt5, Nudt6, Nudt7, Nudt8, Nudt9, Nuf2,
Nufip1, Nufip2, Numb, Numbl, Nup133, Nup153, Nup155, Nup188, Nup210, Nup214, Nup35, Nup37, Nup42, Nup50, Nup54, Nup58, Nup85, Nup88, Nup93, Nusap1, Nutf2, Nvl, Nxf1, Nxn, Nxt2,
Nyap1, Nynrin, Oaf, Oard1, Oaz1, Oaz2, Ociad1, Ocrl, Odf2, Odf2l, Odr4, Oga, Ogdh, Ogfod1, Ogfod2, Ogfod3, Ogfr, Ogfrl1, Oip5, Ola1, Olfm1, Opa1, Opa3, Optn, Orai1,
Orai2, Orc3, Orc4, Orc5, Orc6, Ormdl1, Ormdl2, Osbp, Osbpl10, Osbpl1a, Osbpl5, Osbpl6, Osbpl9, Oser1, Osgep, Osgin2, Osmr, Ostm1, Otub1, Otub2, Otud1, Otud4, Otud5, Otud6b, Otulin,
Otulinl, Otx1, Ovca2, Oxa1l, Oxct1, Oxld1, Oxnad1, Oxr1, Oxsm, Oxsr1, P2rx3, P2rx4, P3h1, P4ha2, P4ha3, P4hb, Pa2g4, Pabir1, Pabpc1, Pabpn1, Pacrg, Pacrgl, Pacs2, Pacsin2, Pacsin3,
Paf1, Pafah1b1, Pafah1b3, Paics, Paip1, Paip2, Pak1ip1, Pak4, Pakap, Palb2, Pals2, Pam, Pam16, Pan3, Pank1, Pank2, Papola, Papss1, Paqr3, Paqr4, Pard3, Pard3b, Pard6b, Pard6g, Parg,
Park7, Parl, Parp11, Parp12, Parp2, Parp3, Parp4, Parp8, Parp9, Parpbp, Parva, Pask, Pate2, Patz1, Pax2, Pax3, Pax9, Paxbp1, Paxip1, Paxx, Pbk, Pbld1, Pbld2, Pbrm1, Pbx1,
Pbx2, Pbx3, Pcbd2, Pcbp1, Pcbp2, Pcbp3, Pcbp4, Pcca, Pccb, Pcdh19, Pced1a, Pcgf1, Pcgf2, Pcgf5, Pcid2, Pcif1, Pcmt1, Pcmtd1, Pcmtd2, Pcna, Pcnp, Pcnx3, Pcsk2, Pcsk4, Pcsk7,
Pctp, Pcyox1, Pcyox1l, Pcyt1a, Pcyt2, Pdap1, Pdcd10, Pdcd11, Pdcd2, Pdcd2l, Pdcd5, Pdcd6ip, Pdcl, Pdcl3, Pde10a, Pde4d, Pde4dip, Pde6d, Pde7a, Pdf, Pdgfa, Pdgfc, Pdgfra, Pdhx, Pdia3,
Pdia6, Pdik1l, Pdk1, Pdk2, Pdlim2, Pdlim4, Pdlim7, Pdp1, Pdp2, Pdpk1, Pds5a, Pds5b, Pdss1, Pdss2, Pdxdc1, Pdxp, Pdzd11, Pdzd4, Pdzd8, Pea15a, Peak1, Pecr, Peds1, Peli1, Peli3,
Pelp1, Pemt, Per2, Pes1, Pex1, Pex11b, Pex11g, Pex12, Pex13, Pex16, Pex19, Pex3, Pex5, Pex7, Pfdn2, Pfdn4, Pfdn5, Pfdn6, Pfkfb2, Pfkfb3, Pfn2, Pfn4, Pgam5, Pgap2, Pgap3,
Pgap6, Pgk1, Pgls, Pgm2, Pgm2l1, Pgp, Pgrmc2, Phb2, Phc2, Phc3, Phf13, Phf14, Phf19, Phf2, Phf20, Phf20l1, Phf21a, Phf21b, Phf23, Phf3, Phf5a, Phf6, Phf7, Phf8, Phip,
Phka1, Phkb, Phlda1, Phlda3, Phldb1, Phldb2, Phospho1, Phospho2, Phrf1, Phtf1, Phtf2, Phykpl, Pi4ka, Pi4kb, Pias2, Pias3, Pias4, Pibf1, Picalm, Pick1, Pierce2, Piezo1, Pigb, Pigc, Pigh,
Pigk, Pigl, Pigm, Pign, Pigo, Pigp, Pigq, Pigs, Pigt, Pigu, Pigv, Pigw, Pih1d1, Pih1d2, Pik3c2a, Pik3c2b, Pik3c3, Pik3ca, Pik3cb, Pik3cd, Pik3ip1, Pik3r2, Pik3r3, Pik3r4, Pikfyve,
Pim2, Pimreg, Pinlyp, Pip4k2a, Pip4k2b, Pip4k2c, Pip4p1, Pisd, Pithd1, Pitpna, Pitpnb, Pitpnc1, Pitpnm1, Pitpnm2, Pjvk, Pkdcc, Pkia, Pkig, Pkm, Pkn1, Pkn2, Pkn3, Pknox2, Pkp4, Pla2g12a,
Plaa, Plag1, Plcb3, Plcb4, Plcd1, Plcd3, Plcg1, Plcl1, Plcl2, Pld1, Pld2, Plec, Plekha1, Plekha2, Plekha3, Plekha4, Plekha5, Plekhg2, Plekhg3, Plekhh1, Plekhh2, Plekhh3, Plekhj1, Plekhm2, Plekhm3,
Plekho1, Plgrkt, Plin2, Plk2, Plk3, Plod1, Plod2, Plod3, Plp2, Plpp1, Plpp2, Plpp5, Plpp6, Plscr1, Plscr3, Plxnb1, Pmepa1, Pmm2, Pmp22, Pmpca, Pmpcb, Pms1, Pms2, Pnkd, Pnkp,
Pno1, Pnp, Pnpla2, Pnpla6, Pnpla7, Pnpla8, Pnrc1, Pnrc2, Poc1b, Poc5, Pofut1, Pofut2, Pogk, Poglut1, Poglut2, Poglut3, Pogz, Pola1, Polb, Pold2, Pold3, Poldip2, Poldip3, Pole, Pole2,
Pole3, Pole4, Polg, Polg2, Polh, Poli, Polk, Polm, Poln, Polr1a, Polr1c, Polr1d, Polr1e, Polr1g, Polr1h, Polr1has, Polr2a, Polr2b, Polr2e, Polr2h, Polr2i, Polr2j, Polr2l, Polr2m, Polr3a,
Polr3b, Polr3c, Polr3d, Polr3f, Polr3g, Polrmt, Pomgnt1, Pomp, Pomt1, Pon2, Pop5, Pop7, Pou2f1, Pou6f1, Ppa1, Ppa2, Ppargc1b, Ppat, Ppdpf, Ppfia1, Ppfia3, Ppfibp1, Pphln1, Ppic, Ppid,
Ppig, Ppil1, Ppil3, Ppil4, Ppil6, Ppip5k1, Ppip5k2, Ppm1a, Ppm1d, Ppm1g, Ppm1l, Ppm1m, Ppme1, Ppox, Ppp1ca, Ppp1cb, Ppp1cc, Ppp1r12a, Ppp1r12b, Ppp1r12c, Ppp1r13b, Ppp1r13l, Ppp1r14b, Ppp1r15a, Ppp1r15b,
Ppp1r16a, Ppp1r16b, Ppp1r18, Ppp1r2, Ppp1r35, Ppp1r3d, Ppp1r3e, Ppp1r3f, Ppp1r7, Ppp1r9b, Ppp2cb, Ppp2r1a, Ppp2r2d, Ppp2r3d, Ppp2r5a, Ppp2r5b, Ppp2r5e, Ppp3ca, Ppp3cb, Ppp3cc, Ppp4c, Ppp4r1, Ppp4r2, Ppp4r3b, Ppp5c,
Ppp6r1, Ppp6r3, Pprc1, Ppt1, Ppt2, Pqbp1, Pradc1, Prag1, Prdm11, Prdm15, Prdx1, Prdx2, Prdx6, Preb, Prelid1, Prep, Prepl, Prickle1, Prickle2, Prickle4, Prim2, Primpol, Prkaa1, Prkaa2, Prkab2,
Prkaca, Prkag1, Prkag2, Prkar1a, Prkar1b, Prkar2a, Prkar2b, Prkca, Prkcd, Prkce, Prkd2, Prkdc, Prkn, Prkrip1, Prmt3, Prmt6, Prmt7, Prok2, Prom1, Pros1, Proser1, Proser3, Prpf19, Prpf3, Prpf38a,
Prpf38b, Prpf40a, Prpf40b, Prpf4b, Prpf6, Prpf8, Prps1l3, Prps2, Prpsap1, Prpsap2, Prr12, Prr14, Prr3, Prrg1, Prrg4, Prrx2, Prss36, Prune1, Prx, Psat1, Psd3, Psen1, Psen2, Psenen, Psip1,
Psma1, Psma2, Psma4, Psma7, Psmb4, Psmb5, Psmb7, Psmb8, Psmb9, Psmc2, Psmc3, Psmc3ip, Psmc5, Psmd1, Psmd11, Psmd12, Psmd13, Psmd14, Psmd3, Psmd4, Psmd5, Psmd6, Psmd9, Psme1, Psme2,
Psme3, Psme3ip1, Psme4, Psmf1, Psmg1, Psmg2, Pspc1, Psph, Pstk, Ptbp1, Ptbp2, Ptbp3, Ptcd1, Ptcd2, Ptcd3, Ptch1, Ptdss1, Ptdss2, Pten, Ptger4, Ptges2, Ptges3l, Ptgfrn, Ptgr2, Ptgr3,
Ptgs1, Ptk2b, Ptk7, Ptma, Ptov1, Ptp4a1, Ptp4a2, Ptp4a3, Ptpa, Ptpdc1, Ptpn11, Ptpn12, Ptpn13, Ptpn14, Ptpn21, Ptpn3, Ptpn4, Ptpra, Ptprg, Ptprj, Ptprk, Ptprm, Ptprs, Ptrh1, Ptrh2,
Ptrhd1, Pts, Pttg1ip, Pum2, Pum3, Pura, Purb, Purg, Pus1, Pus10, Pus7, Pusl1, Pvr, Pwp1, Pwp2, Pwwp2a, Pwwp2b, Pwwp3a, Pwwp3b, Pxdn, Pxk, Pxmp2, Pxn, Pxylp1, Pycr3,
Pygo2, Pym1, Pyroxd1, Qars1, Qdpr, Qki, Qpctl, Qrfprl, Qrich1, Qrsl1, Qser1, Qsox1, Qtgal, Qtman, R3hcc1, R3hdm2, R3hdm4, Rab11a, Rab11fip2, Rab11fip3, Rab11fip5, Rab12, Rab13, Rab14, Rab18,
Rab1a, Rab23, Rab24, Rab2b, Rab31, Rab33b, Rab34, Rab35, Rab3a, Rab3gap1, Rab3il1, Rab3ip, Rab40b, Rab40c, Rab43, Rab4a, Rab4b, Rab5c, Rab5if, Rab6a, Rab6b, Rab7, Rab8a, Rab9, Rabep1,
Rabep2, Rabepk, Rabgap1, Rabgap1l, Rabggta, Rabggtb, Rabif, Rabl3, Rabl6, Racgap1, Rad1, Rad17, Rad23b, Rad50, Rad51ap1, Rad52, Rad54b, Rad9b, Raet1e, Raf1, Rai1, Rai14, Ralgapa2, Ralgapb, Ralgds,
Ralgps1, Raly, Ramac, Ramacl, Ran, Ranbp1, Ranbp17, Ranbp3, Ranbp6, Ranbp9, Rangap1, Rap1a, Rap1b, Rap1gap, Rap1gds1, Rap2a, Rap2c, Rapgef2, Rapgef3, Rapgef6, Raph1, Rara, Rarg, Rars1, Rars2,
Rasa1, Rasa2, Rasa3, Rasa4, Rasal2, Rasl11a, Rassf1, Rassf2, Rassf3, Rassf5, Rassf7, Rassf8, Raver1, Rb1, Rb1cc1, Rbak, Rbbp4, Rbbp5, Rbbp6, Rbbp7, Rbck1, Rbis, Rbks, Rbl1, Rbl2,
Rbm10, Rbm12, Rbm12b2, Rbm14, Rbm15, Rbm15b, Rbm18, Rbm19, Rbm25, Rbm26, Rbm27, Rbm33, Rbm38, Rbm39, Rbm42, Rbm43, Rbm45, Rbm48, Rbm4b, Rbm5, Rbm6, Rbms1, Rbmxl1, Rbmxl2, Rbpj,
Rbsn, Rc3h2, Rcan1, Rcbtb1, Rcbtb2, Rcc1, Rcc2, Rce1, Rchy1, Rcn1, Rcor1, Rcor2, Rcor3, Rdh10, Rdh13, Rdh14, Rdh5, Recql, Recql4, Reep3, Reep5, Rela, Relb, Relch, Rell1,
Relt, Repin1, Reps1, Rer1, Rere, Resf1, Rest, Retreg2, Retreg3, Rev1, Rev3l, Rex1bd, Rexo1, Rexo4, Rexo5, Rfc1, Rfc2, Rfc4, Rfc5, Rffl, Rfk, Rfng, Rft1, Rfx1, Rfx2,
Rfx3, Rfx5, Rfx7, Rfxank, Rfxap, Rgl1, Rgl2, Rgp1, Rgs10, Rgs12, Rgs2, Rgs9bp, Rhbdd2, Rhbdd3, Rhbdf1, Rhbdf2, Rheb, Rhebl1, Rhno1, Rhoa, Rhobtb1, Rhobtb2, Rhoc, Rhod, Rhog,
Rhoq, Rhot1, Rhot2, Rhpn2, Ric1, Ric8b, Rictor, Rida, Rif1, Ring1, Riok2, Riok3, Riox2, Ripk1, Rit1, Rita1, Rlf, Rmdn1, Rmi1, Rmnd5a, Rmnd5b, Rmp64, Rnaseh1, Rnaseh2a, Rnaseh2b,
Rnaseh2c, Rnaset2a, Rnaset2b, Rnd2, Rnf10, Rnf103, Rnf11, Rnf111, Rnf113a1, Rnf114, Rnf115, Rnf121, Rnf123, Rnf126, Rnf130, Rnf135, Rnf139, Rnf14, Rnf141, Rnf145, Rnf149, Rnf157, Rnf166, Rnf167, Rnf170,
Rnf185, Rnf19b, Rnf2, Rnf20, Rnf214, Rnf215, Rnf216, Rnf217, Rnf220, Rnf24, Rnf26, Rnf26rt, Rnf31, Rnf38, Rnf39, Rnf4, Rnf41, Rnf44, Rnf6, Rnf7, Rnf8, Rnft1, Rnh1, Rnmt, Rnpc3,
Rnpepl1, Ro60, Rock1, Rock2, Rogdi, Rom1, Romo1, Rpa1, Rpain, Rpap1, Rpap2, Rpf1, Rpgr, Rpgrip1l, Rpia, Rpl10a, Rpl11, Rpl12, Rpl13, Rpl13a, Rpl14, Rpl15, Rpl18, Rpl19, Rpl21,
Rpl22, Rpl22l1, Rpl23, Rpl23a, Rpl24, Rpl26, Rpl27, Rpl27a, Rpl28, Rpl3, Rpl30, Rpl31, Rpl34, Rpl35a, Rpl36a, Rpl37, Rpl38, Rpl4, Rpl5, Rpl6, Rpl7, Rpl7a, Rpl7l1, Rpl9, Rplp0,
Rplp2, Rpn2, Rpp21, Rpp25l, Rprd1b, Rprd2, Rps10, Rps11, Rps12, Rps14, Rps15, Rps15a, Rps16, Rps17, Rps18, Rps19, Rps2, Rps20, Rps25, Rps27, Rps27a, Rps27l, Rps28, Rps3, Rps5,
Rps6, Rps6ka1, Rps6ka3, Rps6ka4, Rps6ka5, Rps6kb1, Rps6kb2, Rps6kc1, Rps8, Rptor, Rpusd3, Rpusd4, Rragc, Rras, Rreb1, Rrm2, Rrm2b, Rrp15, Rrp1b, Rrp36, Rrp7a, Rrp8, Rrp9, Rrs1, Rsad1,
Rsbn1l, Rsf1, Rsl24d1, Rsph3a, Rsph3b, Rspry1, Rsrc1, Rsrp1, Rtca, Rtel1, Rtkn, Rtn2, Rtn4, Rtn4ip1, Rtn4r, Rtraf, Rubcn, Rufy1, Rufy2, Rufy3, Rundc1, Runx2, Runx3, Rusc1, Rusc2,
Rusf1, Ruvbl1, Ruvbl2, Rwdd1, Rwdd2b, Rwdd3, Rwdd4a, Rxra, Rxrb, Rxrg, Rxylt1, Rybp, Ryk, S100a10, S100a6, S100pbp, Saal1, Sack1h, Sacm1l, Sae1, Safb, Safb2, Samd1, Samd10, Samd15,
Samd4, Samd8, Samhd1, Samtor, Sanbr, Sap30l, Sar1a, Sart3, Sash1, Sass6, Satb1, Satb2, Sav1, Saxo2, Saysd1, Sbds, Sbf1, Sbf2, Sbk1, Sbno1, Sbno2, Sc5d, Scaf1, Scaf4, Scaf8,
Scai, Scamp3, Scamp4, Scap, Scara3, Scarb1, Sccpdh, Schip1, Sclt1, Scmh1, Scn1b, Sco2, Scrib, Scrn2, Scrn3, Sdad1, Sdc1, Sdc2, Sdc3, Sdc4, Sdcbp, Sdccag8, Sde2, Sdf2, Sdf4,
Sdha, Sdhaf2, Sdhaf4, Sdhb, Sdhd, Sec11a, Sec11c, Sec14l1, Sec16a, Sec22a, Sec22b, Sec22c, Sec23b, Sec24a, Sec24b, Sec24d, Sec31a, Sec61a1, Sec61a2, Sec61b, Sec62, Sec63, Secisbp2, Sel1l, Selenof,
Selenoi, Selenon, Selenoo, Selenos, Sem1, Sema3c, Sema3f, Sema4b, Sema4c, Sema6c, Sema6d, Senp1, Senp2, Senp3, Senp6, Senp7, Senp8, Sephs1, Sephs2, Sepsecs, Septin10, Septin11, Septin2, Septin7, Septin8,
Septin9, Serac1, Serf1, Serf2, Sergef, Serinc1, Serinc3, Serinc5, Serpinb6a, Serpini1, Sertad1, Sertad2, Sertad4, Sesn1, Sesn2, Sestd1, Set, Setd1a, Setd1b, Setd2, Setd3, Setd5, Setd6, Setd7, Setdb2,
Setx, Sf1, Sf3a2, Sf3a3, Sf3b3, Sfmbt1, Sfr1, Sfrp2, Sfswap, Sft2d1, Sft2d2, Sfxn5, Sgcb, Sgf29, Sgk1, Sgk3, Sgms1, Sgms2, Sgo1, Sgpl1, Sgsh, Sgsm2, Sgsm3, Sgta, Sgtb,
Sh2b3, Sh3bgrl3, Sh3bp1, Sh3bp5, Sh3bp5l, Sh3d19, Sh3glb1, Sh3glb2, Sh3kbp1, Sh3pxd2a, Sh3pxd2b, Sh3rf1, Sh3rf3, Sh3yl1, Sharpin, Shb, Shcbp1, Shf, Shisa5, Shisa6, Shkbp1, Shld2, Shmt1, Shox2, Siah1a,
Siah1b, Sidt2, Sigmar1, Sik2, Sik3, Sike1, Sil1, Sin3a, Sinhcaf, Sipa1, Sipa1l1, Sipa1l3, Sir2l1, Sirt1, Sirt2, Sirt3, Sirt6, Six1, Six5, Ska3, Ski, Skic2, Skil, Skp1, Skp2,
Slain2, Slbp, Slc10a7, Slc11a2, Slc12a2, Slc12a4, Slc12a6, Slc12a9, Slc15a4, Slc16a1, Slc18b1, Slc19a2, Slc1a4, Slc20a1, Slc20a2, Slc22a15, Slc22a21, Slc22a23, Slc22a5, Slc23a2, Slc24a3, Slc25a1, Slc25a11, Slc25a12, Slc25a14,
Slc25a17, Slc25a19, Slc25a20, Slc25a22, Slc25a23, Slc25a24, Slc25a25, Slc25a27, Slc25a28, Slc25a3, Slc25a32, Slc25a35, Slc25a36, Slc25a38, Slc25a39, Slc25a40, Slc25a43, Slc25a46, Slc25a5, Slc25a53, Slc26a11, Slc26a2, Slc29a1, Slc30a1, Slc30a4,
Slc30a7, Slc30a9, Slc31a1, Slc33a1, Slc33a2, Slc35a1, Slc35a2, Slc35a3, Slc35a4, Slc35a5, Slc35b1, Slc35b2, Slc35b3, Slc35c1, Slc35d1, Slc35d2, Slc35e1, Slc35e2, Slc35e3, Slc35f5, Slc35g1, Slc36a1, Slc36a4, Slc37a3, Slc37a4,
Slc38a2, Slc38a6, Slc39a13, Slc39a3, Slc39a6, Slc39a7, Slc39a9, Slc41a1, Slc41a2, Slc43a2, Slc44a1, Slc45a4, Slc46a1, Slc48a1, Slc49a4, Slc4a1ap, Slc4a2, Slc4a3, Slc50a1, Slc52a2, Slc5a3, Slc5a6, Slc61a1, Slc66a1, Slc66a3,
Slc67a2, Slc68a2, Slc6a8, Slc72a1, Slc7a1, Slc7a2, Slc7a6, Slc7a6os, Slc8b1, Slc9a1, Slc9a5, Slc9a8, Slc9d1, Slco2a1, Slco3a1, Slf2, Slirp, Slk, Slmap, Sltm, Slx1b, Slx4ip, Smad2, Smad4, Smad5,
Smad6, Smad7, Smad9, Smarcc1, Smarcc2, Smarcd1, Smarcd2, Smarcd3, Smarce1, Smc2, Smc3, Smc5, Smc6, Smchd1, Smcr8, Smg1, Smg5, Smg6, Smg7, Smg8, Smg9, Smim10l1, Smim14, Smim19, Smim29,
Smim30, Smim33, Smim8, Smn1, Smndc1, Smo, Smox, Smpd1, Smpd2, Smpd4, Sms, Smtn, Smu1, Smurf2, Smyd2, Smyd4, Snap23, Snap29, Snap47, Snapc2, Snapc3, Snapc4, Snapin, Snf8, Snhg16,
Snip1, Snn, Snrk, Snrnp200, Snrnp25, Snrnp27, Snrnp35, Snrnp40, Snrnp48, Snrnp70, Snrpa, Snrpa1, Snrpb, Snrpb2, Snrpc, Snrpd1, Snrpd2, Snrpd3, Snrpe, Snrpg, Snta1, Sntg1, Snx1, Snx10, Snx11,
Snx13, Snx14, Snx15, Snx17, Snx18, Snx19, Snx21, Snx24, Snx25, Snx27, Snx29, Snx3, Snx30, Snx33, Snx4, Snx5, Snx7, Snx9, Soat1, Socs1, Socs2, Socs3, Socs6, Socs7, Sod1,
Son, Sorcs2, Sos2, Sowahc, Sox12, Sox8, Sp1, Sp2, Sp3, Sp4, Spag4, Spag5, Spag7, Spart, Spast, Spata1, Spata17, Spata2, Spata33, Spata6, Spata6l, Spata7, Spats2, Spc24, Spc25,
Spcs1, Spdl1, Spdya, Spdye4b, Specc1, Spef1, Speg, Spg11, Spg21, Sphk1, Sphk2, Spice1, Spindoc, Spink10, Spop, Spopl, Spout1, Sppl2b, Sppl3, Spr, Spred1, Spred3, Sprtn, Spry2, Spryd3,
Spryd4, Spryd7, Spsb1, Spsb2, Spsb3, Sptbn1, Sptbn4, Sptlc1, Sptlc2, Spty2d1, Sqle, Sqor, Sra1, Src, Srcap, Srd5a1, Srd5a3, Srebf1, Srek1ip1, Srfbp1, Srgap2, Srgap3, Sri, Srm, Srp14,
Srp19, Srp72, Srpk2, Srpra, Srr, Srrd, Srrm1, Srrm2, Srrt, Srsf1, Srsf11, Srsf2, Srsf3, Srsf4, Srsf5, Srsf6, Srsf7, Srsf9, Ss18, Ss18l1, Ssbp1, Ssbp3, Ssbp4, Ssc4d, Ssh1,
Ssh2, Ssna1, Ssr1, Ssr3, Ssrp1, Ssu72, Ssx2ip, St13, St3gal2, St3gal4, St3gal5, St6gal1, St6galnac4, St6galnac6, St7, St7l, Stag1, Stag2, Stam, Stam2, Stambpl1, Stard13, Stard3, Stard3nl, Stard4,
Stard5, Stard7, Stard9, Stat3, Stat5a, Stat5b, Stau1, Stau2, Stbd1, Stc2, Steap1, Steap2, Stil, Stim1, Stim2, Stk10, Stk11, Stk11ip, Stk16, Stk24, Stk25, Stk31, Stk32c, Stk38, Stk38l,
Stk39, Stk4, Stk40, Stkld1, Stmn1, Stpg2, Stradb, Strbp, Strip2, Strn3, Strn4, Stt3a, Stt3b, Stub1, Stx11, Stx18, Stx1a, Stx2, Stx4a, Stx5a, Stx6, Stx8, Stxbp1, Stxbp4, Stxbp5,
Styx, Styxl1, Sub1, Sucla2, Sugct, Sugp1, Sugp2, Sugt1, Sulf2, Sumo1, Sumo2, Sun1, Sun2, Suox, Supt16, Supt20, Supt3, Supt5, Supt6, Supt7l, Supv3l1, Surf4, Surf6, Suv39h2, Svbp,
Svil, Swi5, Swt1, Sycp2, Syde1, Syde2, Syk, Sympk, Sync, Syncrip, Syne2, Syne3, Syngr4, Synj1, Synj2, Synj2bp, Synm, Synrg, Sypl1, Sys1, Syt1, Syt10, Syt11, Syt9, Syvn1,
Szrd1, Szt2, Tab1, Tab2, Tab3, Tacc1, Tacc3, Tacr3, Tada1, Tada2a, Tada2b, Tada3, Taf10, Taf11, Taf13, Taf15, Taf1a, Taf3, Taf4, Taf4b, Taf5, Taf5l, Taf6, Taf6l, Taf8,
Taf9, Tagln2, Taldo1, Tamm41, Tanc1, Tanc2, Tango2, Tank, Taok2, Taok3, Tap2, Tapbp, Tapt1, Tarbp1, Tarbp2, Tardbp, Tars1, Tars2, Tas1r1, Tasor, Tatdn1, Tatdn2, Tatdn3, Tax1bp1, Tax1bp3,
Tbc1d1, Tbc1d10b, Tbc1d12, Tbc1d13, Tbc1d14, Tbc1d17, Tbc1d19, Tbc1d2, Tbc1d20, Tbc1d22a, Tbc1d22b, Tbc1d24, Tbc1d25, Tbc1d31, Tbc1d32, Tbc1d4, Tbc1d7, Tbcb, Tbcc, Tbccd1, Tbce, Tbl1x, Tbl1xr1, Tbl2, Tbl3,
Tbpl1, Tbrg1, Tbrg4, Tbx15, Tbx18, Tbx3, Tcaf1, Tcea1, Tcea2, Tceanc, Tceanc2, Tcf12, Tcf25, Tcf4, Tcf7, Tcf7l2, Tchp, Tcof1, Tcp1, Tcp11l1, Tcta, Tcte2, Tctn1, Tdg, Tdp2,
Tdrd3, Tdrd7, Tead2, Tead3, Tecpr2, Tedc1, Tedc2, Teddm2, Tef, Tefm, Telo2, Ten1, Tent4a, Tent4b, Tent5d, Tepsin, Terf2, Tes, Tesk1, Tesmin, Tet2, Tet3, Tex10, Tex14, Tex264,
Tex30, Tex9, Tfam, Tfap4, Tfb2m, Tfdp1, Tfdp2, Tfe3, Tfeb, Tfg, Tfip11, Tfrc, Tgds, Tgfb1, Tgfb2, Tgfb3, Tgfbr1, Tgfbrap1, Tgif1, Tgm2, Tgs1, Thada, Thap1, Thap11, Thap12,
Thap2, Thap3, Thap4, Thap7, Thg1l, Thoc1, Thoc3, Thoc6, Thoc7, Thop1, Thra, Thrap3, Thumpd2, Thumpd3, Tia1, Tial1, Tifa, Tigar, Tigd5, Timcc, Timm17b, Timm22, Timm23, Timm44, Timm50,
Timm9, Timmdc1, Tinagl1, Tiparp, Tiprl, Tirap, Tjap1, Tjp1, Tjp2, Tk2, Tlcd1, Tlcd2, Tlcd3a, Tle1, Tle2, Tle3, Tle5, Tlk1, Tlk2, Tln1, Tm2d1, Tm2d2, Tm2d3, Tm7sf3, Tm9sf1,
Tm9sf2, Tm9sf3, Tm9sf4, Tma16, Tmbim1, Tmbim4, Tmbim6, Tmc6, Tmcc1, Tmcc2, Tmcc3, Tmco1, Tmed1, Tmed10, Tmed2, Tmed3, Tmed5, Tmed7, Tmed8, Tmeff1, Tmem106b, Tmem106c, Tmem107, Tmem11, Tmem116,
Tmem117, Tmem120a, Tmem123, Tmem128, Tmem129, Tmem131, Tmem132a, Tmem135, Tmem143, Tmem151a, Tmem164, Tmem167, Tmem167b, Tmem168, Tmem169, Tmem170, Tmem170b, Tmem171, Tmem175, Tmem179b, Tmem183a, Tmem184b, Tmem185b, Tmem186, Tmem192,
Tmem198, Tmem198b, Tmem201, Tmem203, Tmem208, Tmem214, Tmem216, Tmem217, Tmem218, Tmem219, Tmem222, Tmem223, Tmem230, Tmem234, Tmem237, Tmem240, Tmem242, Tmem243, Tmem245, Tmem248, Tmem256, Tmem258, Tmem259, Tmem260, Tmem266,
Tmem267, Tmem268, Tmem33, Tmem39a, Tmem39b, Tmem41a, Tmem41b, Tmem42, Tmem43, Tmem53, Tmem59, Tmem60, Tmem62, Tmem63a, Tmem63b, Tmem64, Tmem67, Tmem68, Tmem79, Tmem80, Tmem87b, Tmem8b, Tmem9, Tmem9b, Tmf1,
Tmsb10, Tmtc4, Tmx2, Tnfaip1, Tnfaip3, Tnfrsf12a, Tnfrsf1b, Tnfsf9, Tnip1, Tnip2, Tnk2, Tnks, Tnks2, Tnpo1, Tnpo2, Tnpo3, Tnrc18, Tns3, Tob1, Togaram1, Tomm22, Tomm40, Tomm6, Tomm7, Top2b,
Top3b, Topbp1, Tor1aip1, Tor1aip2, Tor1b, Tor2a, Tox4, Tpbg, Tpcn1, Tpcn2, Tpd52, Tpd52l2, Tpgs2, Tpk1, Tpm1, Tpm2, Tpm3, Tpmt, Tpr, Tpra1, Tprg1l, Tprn, Tpt1, Tpx2, Tra2b,
Trabd, Trabd2b, Tradd, Traf2, Traf3, Traf6, Traf7, Trafd1, Trak2, Tram2, Trap1, Trappc10, Trappc11, Trappc12, Trappc13, Trappc14, Trappc2b, Trappc2l, Trappc3, Trappc4, Trappc8, Trdmt1, Triap1, Trib3, Trim11,
Trim2, Trim23, Trim24, Trim26, Trim27, Trim3, Trim32, Trim35, Trim36, Trim37, Trim39, Trim41, Trim44, Trim46, Trim47, Trim56, Trim59, Trim68, Trim7, Trim8, Trio, Triobp, Trip10, Trip11, Trip12,
Trip13, Trip4, Triqk, Trir, Trmo, Trmt1, Trmt10a, Trmt10c, Trmt13, Trmt1l, Trmt2a, Trmt44, Trmt5, Trmt6, Trmt61a, Trmu, Trnau1ap, Troap, Trp53bp1, Trp53i13, Trp53inp1, Trp53inp2, Trp53rka, Trp53rkb, Trpc4ap,
Trpm3, Trpm4, Trpm7, Trpm8, Trps1, Trpv4, Trrap, Trub1, Trub2, Tsacc, Tsc22d1, Tsc22d2, Tsc22d3, Tsen34, Tsen54, Tsfm, Tsga10, Tshz1, Tsku, Tsn, Tsnax, Tsnaxip1, Tspan12, Tspan13, Tspan17,
Tspan2, Tspan3, Tspan31, Tspan33, Tspan4, Tspan5, Tsr1, Tsr3, Tssc4, Tssk6, Tstd2, Ttbk2, Ttc1, Ttc13, Ttc14, Ttc16, Ttc17, Ttc19, Ttc21a, Ttc21b, Ttc28, Ttc3, Ttc33, Ttc39a, Ttc39d,
Ttc4, Ttc41, Ttc5, Ttc7, Ttc8, Ttc9c, Ttf2, Tti1, Ttk, Ttll11, Ttll12, Ttll13, Ttll4, Ttll5, Ttpa, Ttpal, Tuba1c, Tuba4a, Tubb2a, Tubb4b, Tubb5, Tubb6, Tubd1, Tube1, Tubg1,
Tubgcp2, Tubgcp3, Tubgcp4, Tubgcp6, Tufm, Tuft1, Tulp3, Tulp4, Tusc1, Tusc2, Tut1, Tut4, Tut7, Tvp23b, Twf2, Twnk, Txlna, Txn2, Txndc11, Txndc12, Txndc15, Txndc16, Txndc17, Txndc5, Txndc9,
Txnl4b, Txnrd2, Tyms, Tyw1, Tyw3, Tyw5, Tzmp1, U2af1, U2af1l4, U2af2, Uap1, Uap1l1, Uba1, Uba2, Uba3, Uba52, Uba6, Ubac2, Ubald1, Ubald2, Ubap2l, Ubb, Ubc, Ube2a, Ube2b,
Ube2c, Ube2d1, Ube2d2a, Ube2d3, Ube2e1, Ube2e2, Ube2e3, Ube2f, Ube2g1, Ube2g2, Ube2h, Ube2i, Ube2j1, Ube2j2, Ube2k, Ube2m, Ube2q1, Ube2q2, Ube2r2, Ube2t, Ube2v1, Ube2z, Ube3a, Ube3b, Ube3c,
Ube3d, Ube4b, Ubfd1, Ubiad1, Ubl3, Ubl4a, Ubl5, Ubl7, Ublcp1, Ubn1, Ubn2, Ubp1, Ubqln1, Ubqln4, Ubr1, Ubr3, Ubr4, Ubr5, Ubr7, Ubtd1, Ubtd2, Ubxn1, Ubxn11, Ubxn2a, Ubxn2b,
Ubxn6, Ubxn7, Ubxn8, Uchl5, Uck1, Uck2, Uckl1, Uevld, Ufd1, Ufl1, Ufm1, Ufsp1, Ufsp2, Ugcg, Uggt1, Uggt2, Ugp2, Uhmk1, Uhrf1, Uhrf2, Ulk1, Ulk2, Unc119, Unc45a, Unc50,
Unc80, Ung, Unk, Unkl, Upf1, Upf3b, Upp2, Uqcc2, Uqcc4, Uqcc6, Uqcr10, Uqcrc1, Uqcrc2, Uqcrh, Uqcrq, Urb1, Urb2, Urgcp, Uri1, Uros, Usb1, Use1, Usf1, Usf2, Usf3,
Uso1, Usp1, Usp10, Usp11, Usp15, Usp18, Usp19, Usp20, Usp21, Usp24, Usp25, Usp28, Usp30, Usp31, Usp32, Usp33, Usp34, Usp35, Usp36, Usp37, Usp4, Usp40, Usp42, Usp43, Usp46,
Usp47, Usp48, Usp49, Usp53, Usp6nl, Usp8, Uspl1, Utp14b, Utp15, Utp18, Utp23, Utp3, Utp4, Uvssa, Uxs1, Vamp2, Vamp3, Vamp4, Vamp5, Vamp8, Vangl1, Vapa, Vars1, Vars2, Vash2,
Vasp, Vav2, Vav3, Vax2, Vcf1, Vdac1, Vdac2, Vegfa, Vegfb, Vegfc, Vezf1, Vezt, Vgll3, Vgll4, Vhl, Vim, Vipas39, Virma, Vkorc1, Vkorc1l1, Vma12, Vma22, Vmac, Vmn1r4, Vopp1,
Vpreb1a, Vps11, Vps13a, Vps13b, Vps13d, Vps16, Vps26a, Vps26c, Vps28, Vps29, Vps33a, Vps33b, Vps35, Vps36, Vps37a, Vps37b, Vps37d, Vps41, Vps45, Vps4a, Vps51, Vps52, Vps53, Vps54, Vps72,
Vps8, Vps9d1, Vrk2, Vrk3, Vsig10, Vstm2a, Vta1, Vti1a, Vti1b, Vwa8, Wac, Wapl, Wars1, Wasf1, Washc1, Washc5, Wasl, Wbp1, Wbp11, Wbp4, Wdfy1, Wdfy3, Wdhd1, Wdpcp, Wdr1,
Wdr11, Wdr12, Wdr18, Wdr25, Wdr26, Wdr3, Wdr35, Wdr4, Wdr41, Wdr43, Wdr44, Wdr45, Wdr45b, Wdr46, Wdr47, Wdr5, Wdr53, Wdr7, Wdr70, Wdr75, Wdr76, Wdr77, Wdr81, Wdr82, Wdr90,
Wdr91, Wdtc1, Wee1, Wfdc3, Wfs1, Whrn, Wipf1, Wipf2, Wipi1, Wiz, Wls, Wnt5a, Wnt9a, Wrn, Wtap, Wtip, Wwc1, Wwc2, Wwp1, Xbp1, Xiap, Xndc1, Xntrpc, Xpc, Xpnpep1,
Xpnpep3, Xpo1, Xpo4, Xpo5, Xpo6, Xpo7, Xpot, Xpr1, Xrcc1, Xrcc3, Xrcc4, Xrcc6, Xrn1, Xtbd1, Xxylt1, Xylt1, Xylt2, Yaf2, Yap1, Yars1, Yars2, Ybx1, Ybx3, Yeats4, Yes1,
Yif1b, Yipf2, Yipf3, Yipf5, Yipf6, Yju2b, Ylpm1, Yod1, Ypel1, Ypel3, Yrdc, Ythdc1, Ythdf1, Ythdf2, Ywhab, Ywhae, Ywhag, Ywhah, Ywhaq, Ywhaz, Yy1, Zbed4, Zbed6, Zbtb1, Zbtb10,
Zbtb12, Zbtb14, Zbtb18, Zbtb2, Zbtb20, Zbtb21, Zbtb22, Zbtb24, Zbtb25, Zbtb26, Zbtb34, Zbtb35, Zbtb37, Zbtb39, Zbtb4, Zbtb41, Zbtb44, Zbtb45, Zbtb47, Zbtb48, Zbtb49, Zbtb5, Zbtb6, Zbtb7a, Zbtb7b,
Zbtb7c, Zbtb8os, Zbtb9, Zc3h10, Zc3h12a, Zc3h12c, Zc3h13, Zc3h15, Zc3h18, Zc3h4, Zc3h6, Zc3h7a, Zc3hav1, Zc3hc1, Zcchc17, Zcchc2, Zcchc4, Zcchc7, Zcchc8, Zcrb1, Zdhhc16, Zdhhc17, Zdhhc18, Zdhhc2, Zdhhc21,
Zdhhc24, Zdhhc3, Zdhhc4, Zdhhc5, Zdhhc6, Zdhhc7, Zdhhc9, Zeb1, Zeb2, Zer1, Zfand1, Zfand2b, Zfand3, Zfand4, Zfand5, Zfas1, Zfat, Zfc3h1, Zfhx2, Zfhx3, Zfp101, Zfp106, Zfp11, Zfp113, Zfp119a,
Zfp119b, Zfp12, Zfp142, Zfp143, Zfp148, Zfp169, Zfp174, Zfp184, Zfp207, Zfp219, Zfp235, Zfp236, Zfp24, Zfp248, Zfp26, Zfp263, Zfp266, Zfp276, Zfp277, Zfp280d, Zfp318, Zfp319, Zfp322a, Zfp326, Zfp335,
Zfp346, Zfp35, Zfp354c, Zfp358, Zfp362, Zfp365, Zfp367, Zfp369, Zfp36l2, Zfp382, Zfp383, Zfp384, Zfp386, Zfp39, Zfp395, Zfp40, Zfp407, Zfp41, Zfp414, Zfp422, Zfp426, Zfp451, Zfp462, Zfp473, Zfp511,
Zfp512, Zfp513, Zfp516, Zfp518a, Zfp523, Zfp524, Zfp532, Zfp553, Zfp560, Zfp566, Zfp579, Zfp580, Zfp592, Zfp593, Zfp597, Zfp598, Zfp60, Zfp609, Zfp619, Zfp62, Zfp629, Zfp637, Zfp639, Zfp64, Zfp644,
Zfp646, Zfp652, Zfp655, Zfp661, Zfp664, Zfp668, Zfp672, Zfp68, Zfp687, Zfp688, Zfp689, Zfp691, Zfp692, Zfp696, Zfp697, Zfp703, Zfp704, Zfp706, Zfp707, Zfp710, Zfp715, Zfp719, Zfp740, Zfp746, Zfp748,
Zfp758, Zfp760, Zfp768, Zfp770, Zfp771, Zfp777, Zfp784, Zfp787, Zfp800, Zfp809, Zfp827, Zfp846, Zfp865, Zfp866, Zfp87, Zfp871, Zfp9, Zfp90, Zfp91, Zfp932, Zfp938, Zfp942, Zfp943, Zfp944, Zfp946,
Zfp948, Zfp956, Zfp961, Zfp994, Zfp995, Zfpl1, Zfpm1, Zfpm2, Zfr2, Zfx, Zfyve16, Zfyve19, Zfyve27, Zfyve9, Zgpat, Zgrf1, Zhx1, Zhx2, Zhx3, Zkscan17, Zkscan3, Zkscan6, Zkscan8, Zmat3, Zmat5,
Zmiz1, Zmiz2, Zmym2, Zmym4, Zmym5, Zmym6, Zmynd11, Zmynd12, Zmynd19, Znfx1, Zng1, Znhit1, Znhit6, Znrd2, Znrf1, Znrf2, Znrf3, Zpr1, Zranb2, Zranb3, Zrsr2, Zrsr2-ps1, Zscan12, Zscan2, Zscan22,
Zscan25, Zscan26, Zscan29, Zswim3, Zswim4, Zswim6, Zswim7, Zswim8, Zwint, Zxdc, Zyx, Zzef1, Zzz3

Transcription factor: Ccny (cyclin Y)
